Organism: Homo sapiens
Source: Enrichr library BioPlex 2017
Set type: proteins that physically interact with the named protein or belong to its complex
Resource: http://bioplex.hms.harvard.edu/

Genes (12):
CNNM1, CNNM2, CNNM4, CYP8B1, EFL1, FMN2, GPAA1, PCDHB5, PON2, PTP4A1, PTP4A3, RABGGTB

Gene set: PTP4A2
